Compound: BI00801818
Species: Homo sapiens
Database: Probes & Drugs

Targets (8):
- JAK2 (Janus kinase 2): inhibitor; biochemical pActivity 6.48
- CLK4 (CDC like kinase 4): inhibitor; biochemical pActivity 6.28
- RPS6KA1 (ribosomal protein S6 kinase A1): inhibitor; biochemical pActivity 5.8
- PTK2 (protein tyrosine kinase 2): inhibitor; biochemical pActivity 7.95
- RPS6KA3 (ribosomal protein S6 kinase A3): inhibitor; biochemical pActivity 5.77
- DYRK1A (dual specificity tyrosine phosphorylation regulated kinase 1A): inhibitor; biochemical pActivity 6.27
- PTK2B (protein tyrosine kinase 2 beta): inhibitor
- CLK1 (CDC like kinase 1): inhibitor; biochemical pActivity 6.81
